cell recognition
Homo sapiens, Harmonizome dataset GO Biological Process Annotations 2015

The process in which a cell in an organism interprets its surroundings. (Gene Ontology, GO_0008037)

Link: http://amigo.geneontology.org/amigo/term/GO:0008037
Set type: biological process

Genes (113):
ACR ADAM2 ADAM20 ADAM21 ADAM30 AMIGO1 APP ARSA ATP8B3 B4GALT1 BDNF CADM1 CATSPER1 CATSPER2 CATSPER3 CATSPER4 CATSPERB CATSPERD CATSPERG CCL19 CCL21 CCT2 CCT3 CCT4 CCT5
CCT6A CCT7 CCT8 CD209 CD226 CD36 CD5 CDK5R1 CELSR3 CLEC4M CLEC7A CLGN CNR1 CNTN2 CNTN4 CNTNAP2 CNTNAP3 COLEC12 CRISP1 CRTAC1 CRTAM CSGALNACT1 DLG1 DOCK2 DOCK8
DSCAM DSCAML1 DYNLL2 EFNB3 EPHA3 EPHA4 EPHB2 EPHB3 FCN1 FCN2 FCN3 FETUB FEZF2 FUT3 GAP43 GLIPR1L1 H1-6 HSPA1L HVCN1 IZUMO1 IZUMO1R JMJD6 KCNU1 LAMA5 MEGF10
MEGF8 MFGE8 NCAM2 NCR3 NDN NRCAM NRP1 NTM OPCML OVGP1 PCDH12 PCSK4 PEAR1 PECAM1 PRF1 PRSS37 ROBO1 ROBO2 ROBO3 RTN4 SCARB1 SEMA3A SEMA5A SPA17 SPACA3
SPAM1 ST6GALNAC6 TCP1 TNP2 UBAP2L VCAN ZAN ZP1 ZP2 ZP3 ZP4 ZPBP ZPBP2
